Gene set: 15545975-Table1
Species: Homo sapiens
Database: Harmonizome dataset GeneSigDB Published Gene Signatures
Study: PMID:15545975
Link: http://genesigdb.org/genesigdb/signaturedetail.jsp?signatureId=15545975-Table1
Set type: PubMedID
Association: gene-PubMedID associations by PubMedID of publication reporting gene signature
Measurement: association by data aggregation

Genes (182):
MXD4, POLR2C, CBR4, MMP9, SRSF9, NFATC2IP, STK24, RSAD2, MPI, MADCAM1, NF1, IFT46, ACLY, HACD3, TIAM1, RAC2, ATG9A, TPR, MARF1, SPTBN2, ORC2, ZFR, LTF, GYPE, ARFIP2,
NFYA, GPKOW, CLOCK, CCL7, ASPA, RHOG, RAP2A, KLF7, RCBTB2, FCGBP, PRKCA, MIER1, MYO5A, DYNLL2, PUM1, OTULIN, RTN3, ASCL1, TIPE1, PSD3, FBXO9, GPS1, GAS2L1, CRTC3, MYL6B,
MFAP1, MORC2, CUL7, FKBP5, WSB2, SMIM7, PPP1R7, RABEP1, MPHOSPH6, GATAD2A, METTL18, CCP110, GRK2, CNP, BTBD1, ACSL3, NFKBIE, SLC20A1, TSPAN11, FBXO34, HBS1L, AKAP14, INPP5K, SNAI2, DLG3,
PCK1, RIOK3, GZF1, CTNNA1, HCK, PANK3, RNASE6, DZIP1, BIN1, FBN1, CGA, FDX1, KIF3C, HGSNAT, LIFR, RNASE2, MAPK8IP1, MEOX1, NKG7, COPS8, PDSS1, SNRNP70, APOB, FRZB, KAT5,
KBTBD2, SLC33A1, CDC16, SAYSD1, RNF41, TMEM147, NUP98, NUCB2, GTF2F2, DNALI1, PTPRZ1, HSF4, PPP1CB, CDC25B, NFIX, NCAPD3, PITRM1, SERPINA5, INO80, ATXN2, MET, PRELP, BYSL, BEX1, LGALS2,
DOCK6, TAF12, CZIB, MAPRE2, ZMYM6, SHISAL1, IGFBP7, LIG4, FNBP1, SLC25A46, SERPINB2, BEX2, SLC7A1, ATP5PB, INSL4, STC2, AVEN, GCLC, BTF3L4, BCL6, FAM81A, TBPL1, RARB, CLXN, SUMO3,
PDE6D, TMEM45A, LRRC39, HLCS, GNAL, PAX1, TRDMT1, UBXN4, GTF2H1, HLA-DQB1, CLTC, VPS26C, CD5, YPEL5, POLDIP3, LINC03124, AOC3, COL4A5, GPCPD1, SRSF1, NET1, TCF7, H2AC6, TMEM37, RND3,
UBFD1, IL32, HMOX1, ADHFE1, ZER1, ZNHIT3, TPP2
